Organism: Sus scrofa
Source: Gene Ontology annotations
Aspect: biological process
Evidence codes: IEA electronic annotation

Genes annotated directly (2):
- FLCN (folliculin): involved in, IEA
- SLC7A10 (solute carrier family 7 member 10): involved in, IEA

GO term: negative regulation of brown fat cell differentiation
Any process that stops, prevents or reduces the frequency, rate or extent of brown fat cell differentiation.
Identifier: GO:1903444
Synonyms: down regulation of brown adipocyte cell differentiation; down regulation of brown adipocyte differentiation; down regulation of brown fat cell differentiation; down-regulation of brown adipocyte cell differentiation; down-regulation of brown adipocyte differentiation; down-regulation of brown fat cell differentiation
Parent terms: is a negative regulation of fat cell differentiation; is a regulation of brown fat cell differentiation
Regulates: negatively regulates brown fat cell differentiation
